# hypertrophic cardiomyopathy

Organism: Homo sapiens
Source: Harmonizome dataset DISEASES Curated Gene-Disease Association Evidence Scores
Set type: disease
Association: gene-disease associations by integrating evidence from manual literature curation
Measurement: association by literature curation

A form of CARDIAC MUSCLE disease, characterized by left and/or right ventricular hypertrophy (HYPERTROPHY, LEFT VENTRICULAR; HYPERTROPHY, RIGHT VENTRICULAR), frequent asymmetrical involvement of the HEART SEPTUM, and normal or reduced left ventricular volume. Risk factors include HYPERTENSION; AORTIC STENOSIS; and gene MUTATION; (FAMILIAL HYPERTROPHIC CARDIOMYOPATHY).. A condition in which the myocardium is hypertrophied without an obvious cause. The hypertrophy is generally asymmetric and may be associated with obstruction of the ventricular outflow tract. (Experimental Factor Ontology, EFO_0000538)

Genes (19):
JPH2, CSRP3, MYBPC3, MYH7, MYOZ2, MYL2, NEXN, TNNI3, TCAP, ACTC1, TTN, CALR3, MYL3, ACTN2, TNNT2, VCL, PLN, TPM1, PRKAG2
